Human immunodeficiency virus type 1 (OYI ISOLATE): curated Gene Ontology annotations
Source: UniProt-GOA
Evidence codes: IPI physical interaction; ISS sequence or structural similarity

regulatory region RNA binding (molecular function, GO:0001069)
- tat (Protein Tat): enables, IPI with RNAcentral:URS000071DF2D_576904 PMID:10206951

host cell plasma membrane (cellular component, GO:0020002)
- env (Envelope glycoprotein gp160): located in, ISS
- gag (Gag polyprotein): located in, ISS

virion membrane (cellular component, GO:0055036)
- gag: located in, ISS

clathrin-dependent endocytosis of virus by host cell (biological process, GO:0075512)
- env: involved in, ISS

fusion of virus membrane with host plasma membrane (biological process, GO:0019064)
- env: involved in, ISS

viral protein processing (biological process, GO:0019082)
- env: involved in, ISS

virion attachment to host cell (biological process, GO:0019062)
- env: involved in, ISS
